# positive regulation of canonical Wnt signaling pathway

Organism: Sus scrofa
Source: Gene Ontology annotations
Aspect: biological process
Evidence codes: IBA biological aspect of ancestor; IEA electronic annotation; ISS sequence or structural similarity

Any process that increases the rate, frequency, or extent of the Wnt signaling pathway through beta-catenin, the series of molecular signals initiated by binding of a Wnt protein to a frizzled family receptor on the surface of the target cell, followed by propagation of the signal via beta-catenin, and ending with a change in transcription of target genes.

Genes annotated directly (1):
- SOX4 (SRY-box transcription factor 4): involved in, ISS; ISS (positively regulates positive regulation of cell population proliferation); IEA

Genes annotated directly: involved in, IEA (41):
- ADGRA2 (adhesion G protein-coupled receptor A2)
- ADNP (activity dependent neuroprotector homeobox)
- AMER1 (APC membrane recruitment protein 1)
- ATP6AP2 (ATPase H+ transporting accessory protein 2)
- BAMBI (BMP and activin membrane bound inhibitor)
- CCAR2 (cell cycle and apoptosis regulator 2)
- CDH3 (cadherin 3)
- COL1A1 (collagen type I alpha 1 chain)
- DACT1 (dishevelled binding antagonist of beta catenin 1)
- DAPK3 (death associated protein kinase 3)
- DDX3X (DEAD-box helicase 3 X-linked)
- DKK2 (dickkopf WNT signaling pathway inhibitor 2)
- EGF (epidermal growth factor)
- FZD9 (frizzled class receptor 9)
- GID8 (GID complex subunit 8 homolog)
- GSKIP (GSK3B interacting protein)
- HHEX (hematopoietically expressed homeobox)
- JRK (Jrk helix-turn-helix protein)
- KANK1 (KN motif and ankyrin repeat domains 1)
- LRRK1 (leucine rich repeat kinase 1)
- LRRK2 (leucine rich repeat kinase 2)
- NFKB1 (nuclear factor kappa B subunit 1)
- PTK7 (protein tyrosine kinase 7 (inactive))
- RECK (reversion inducing cysteine rich protein with kazal motifs)
- RNF220 (ring finger protein 220)
- SCEL (sciellin)
- SFRP1 (secreted frizzled related protein 1)
- SFRP2 (secreted frizzled related protein 2)
- SPIN4 (spindlin family member 4)
- TBL1XR1 (TBL1X/Y related 1)
- TGFB1 (transforming growth factor beta 1)
- TNKS (tankyrase)
- TNKS2 (tankyrase 2)
- TRPM4 (transient receptor potential cation channel subfamily M member 4)
- USP34 (ubiquitin specific peptidase 34)
- USP46 (ubiquitin specific peptidase 46)
- USP47 (ubiquitin specific peptidase 47)
- VCP (valosin containing protein)
- WDR48 (WD repeat domain 48)
- WNK1 (WNK lysine deficient protein kinase 1)
- WNT3A (Wnt family member 3A)

Genes annotated directly: involved in, IBA (15):
CAPRIN2, CSNK1E, CSNK1G1, CSNK1G2, CSNK1G3, GPC5, LYPD6, NRARP, PPM1A, PPM1B, PPM1N, RSPO2, RSPO3, TMEM198B, ZRANB1

Genes annotated directly: involved in, IBA; IEA (11):
PLEKHA4 CSNK1D FRAT1 XIAP GPC3 LGR4 RSPO1 FAM53B TMEM198 USP8 UBR5

Identifier: GO:0090263
Synonyms: positive regulation of canonical Wnt receptor signaling pathway; positive regulation of canonical Wnt receptor signalling pathway; positive regulation of canonical Wnt-activated signaling pathway; positive regulation of Wnt receptor signaling pathway through beta-catenin
Parent terms: is a positive regulation of Wnt signaling pathway; is a regulation of canonical Wnt signaling pathway
Regulates: positively regulates canonical Wnt signaling pathway
